GO term: mitochondrion autophagosome adaptor activity
Species: Rattus norvegicus
Database: Gene Ontology annotations
Description: The binding activity of a molecule that brings together a mitochondrial membrane and an autophagosome membrane during mitophagy.
Identifier: GO:0140580
Synonyms: mitophagy receptor
Parent terms: is a autophagosome-membrane adaptor activity
Aspect: molecular function
Evidence codes: IBA biological aspect of ancestor; IEA electronic annotation; ISO sequence orthology

Genes annotated directly (1):
- Bnip3 (BCL2 interacting protein 3): enables, IBA; IEA; ISO
